Compound: vilazodone
Species: Rattus norvegicus
Database: DrugCentral

Targets (15):
- Htr3a (5-hydroxytryptamine receptor 3A): pIC50 5.37; ion channel
- Htr4 (5-hydroxytryptamine receptor 4): pIC50 6.6; gpcr
- Htr1a (5-hydroxytryptamine receptor 1A): pIC50 9.52; gpcr
- Drd4 (dopamine receptor D4): pIC50 5.47; gpcr
- Htr6 (5-hydroxytryptamine receptor 6): pIC50 5.52; gpcr
- Htr2a (5-hydroxytryptamine receptor 2A): pIC50 5.82; gpcr
- Htr7 (5-hydroxytryptamine receptor 7): pIC50 5.52; gpcr
- Drd3 (dopamine receptor D3): pIC50 7.15; gpcr
- Htr1d (5-hydroxytryptamine receptor 1D): pIC50 5.4; gpcr
- Ache (acetylcholinesterase): pIC50 4.67; enzyme
- Htr3b (5-hydroxytryptamine receptor 3B): pIC50 5.37; ion channel
- Htr2c (5-hydroxytryptamine receptor 2C): pIC50 5.7; gpcr
- Htr1b (5-hydroxytryptamine receptor 1B): pIC50 5.3; gpcr
- Slc6a4 (solute carrier family 6 member 4): pIC50 9.3; transporter
- Drd2 (dopamine receptor D2): pIC50 6.18; gpcr
